Gene set: Erythroid Lineage cell - Bone Marrow
Species: Homo sapiens
Database: Enrichr library HuBMAP ASCTplusB augmented 2022
Set type: marker genes of a cell type
Resource: https://hubmapconsortium.github.io/ccf-asct-reporter/

Genes (108):
ACHE, ACKR1, ACSL6, ACSM1, ADD2, ADIPOR1, AHSP, ALAS2, ANK1, APOC1, AQP1, ARG1, ATP1B2, ATP7B, BPGM, BTNL10P, CA1, CA2, CA3, CD36, CPOX, CR1, CR1L, CST7, CTSE,
DCAF12, DCLRE1A, DMTN, DNAJA4, EPB42, EPCAM, EPOR, EPX, ERMAP, ESPN, FAM178B, FHDC1, FOXO4, GATA1, GBGT1, GRAP2, GYPA, GYPB, GYPE, HBA1, HBA2, HBB, HBD, HBG1, HBG2,
HBM, HBQ1, HES6, IFIT1B, IL40, ITGAM, ITLN1, KCNH2, KCNK5, KEL, KLF1, KLRB1, LGALS12, MFSD2B, MGAT3, MS4A3, MYC, MYL4, NPL, OR2W3, OSBP2, OSM, PDZK1IP1, PHOSPHO1, PKLR,
PRF1, PRG2, PRSS57, PTH2R, RAB6B, RAP1GAP, RFESD, RHAG, RHCE, RIPOR3, RP11-872D17.8, SELENBP1, SLC2A14, SLC4A1, SLFN14, SMIM1, SMIM5, SPTA1, SPTB, ST6GALNAC1, TESC, TFR2, TLCD4, TMCC2, TMOD1,
TRIM10, TSPAN17, TSPO2, TUBB1, UBASH3A, UBXN10, XK, YPEL4
